# Signaling by activated point mutants of FGFR1

Organism: Homo sapiens
Source: miEAA, miRPathDB Reactome mature

microRNAs (5):
- hsa-miR-503-5p
- hsa-miR-4643
- hsa-miR-140-5p
- hsa-miR-433-3p
- hsa-miR-7109-3p
